Regulator: ZNF24 (zinc finger protein 24)
Species: Homo sapiens
Database: RegNetwork

Targets (5):
CCND1, CTNNB1, MSLN, PDGFRB, VEGFA
